Organism: Homo sapiens
Source: miEAA, GO Annotations indirect mature

microRNAs (12):
hsa-miR-6832-5p, hsa-miR-4652-3p, hsa-miR-3137, hsa-miR-20b-3p, hsa-miR-3686, hsa-miR-4743-3p, hsa-miR-335-5p, hsa-miR-3606-3p, hsa-miR-4732-5p, hsa-miR-513a-3p, hsa-miR-513c-3p, hsa-miR-375-3p

microRNA set: troponin T binding (GO:0031014)
